GO term: regulation of establishment of bipolar cell polarity
Species: Homo sapiens
Database: Gene Ontology annotations
Description: Any process that modulates the rate, frequency or extent of the establishment of bipolar cell polarity. Bipolar organization is the organization that is a mirror image along an axis from a plane.
Identifier: GO:0061172
Parent terms: is a regulation of establishment of cell polarity
Regulates: regulates establishment of bipolar cell polarity
Aspect: biological process
Evidence codes: IBA biological aspect of ancestor

Genes annotated directly (1):
- ANKFN1 (ankyrin repeat and fibronectin type III domain containing 1): involved in, IBA
